Differentiated cells, Gastruloids
Mus musculus, singleCellBase

Subtypes: Differentiated somite; Differentiation front
Papers: Single-cell and spatial transcriptomics reveal somitogenesis in gastruloids
Tissue: Gastruloids

Markers, PMID 32076263 (2):
Meox2, Pax3

Markers, PMID 32076263 (4):
- Dll1 (delta like canonical Notch ligand 1)
- Lfng (LFNG O-fucosylpeptide 3-beta-N-acetylglucosaminyltransferase)
- Mesp2 (mesoderm posterior 2)
- Ripply2 (ripply transcriptional repressor 2)
